# abnormality of the glomerulus

Organism: Homo sapiens
Source: Harmonizome dataset GWASdb SNP-Phenotype Associations
Set type: phenotype
Association: gene-phenotype associations by manual GWAS curation
Measurement: genetic association by data aggregation from genome-wide association and other genetic association studies

A structural anomaly of the glomerulus. (Human Phenotype Ontology, HP_0000095)

Genes (373):
HLA-DRA, IL23R, STAT4, TSBP1, LPP, ATG16L1, NOTCH4, TNXB, BLTP1, OTUD3, ATXN2, ITGAM, ERBB3, HLA-DPA1, BAG6, TAP2, MCCD1, CARINH, HLA-F-AS1, EHMT2, CLEC16A, HLA-DMB, C2, NAA25, CD58,
NKX2-3, ETS1, CTSH, HLA-DQA2, HLA-DQB2, IL13, HLA-DRB4, EVI5, TAGAP, ZGPAT, CFB, TNFRSF1A, TRAF1, TNFSF14, AHI1, TNPO3, LACC1, BTNL2, PUS10, TNIP1, HLA-DQA1, TNFAIP3, GSDMB, CEP43, MST1,
MMEL1, BACH2, GLIS3, ANKRD55, CD86, SIRPG, IL2RA, HLA-DMA, CCR6, CD69, IFIH1, PRKD2, CYP24A1, METTL1, CDSN, PSORS1C1, POU5F1, HLA-DPB1, CTLA4, CBLB, STAT3, SP140, PTPN2, TNFSF15, TCF19,
KIF1B, SLC30A7, BANK1, RNF5, BRD2, NCOA5, SPRED2, PPT2, CDKAL1, ZMIZ1, STAT2, LOC100506459, ITLN1, JAZF1, AGAP2, HORMAD2, INAVA, ATXN2L, SBNO2, DHX16, ICOSLG, AGER, TIMMDC1, MALT1, CD247,
IGF2, CD6, PHRF1, DKKL1, MAPK1, ZNF767P, SKAP2, ICOS, RNASEL, PXK, PLEK, PVT1, ARHGAP31, CD40, MPV17L2, SPATA2, CD226, CLECL1, MERTK, C6orf15, ADAD1, IL7R, UBASH3A, CIMAP1B, SLC15A2,
BATF, CTNNA3, MLANA, LOC100506047, ZFP90, SLC44A4, IL17REL, MACIR, FAM107A, HLA-F, RPS6KB1, KCNMA1, SOX5, MANBA, ZBTB46, PRRC2A, HSPA1L, WHR1, EPS15L1, MGAT5, SKIC2, HCG22, HACE1, PRKRA, SPEF2,
LOC100294145, NELFE, SAE1, AK5, SUMF1, MSH5, TMEM39A, MYNN, SNHG28, MPHOSPH9, APOL1, CLSTN2, SYK, ZNF433, ARHGEF10, PVR, KIF21B, GRB10, GPC5, VAV2, TRIM31, KANK1, MUCL3, NDFIP1, LINC01551,
PDZRN4, ASAP1, CSMD1, LEKR1, DNAJB11, RAPGEF5, FCRL3, RELN, RPL5, RREB1, NRXN1, MTMR3, MOG, C1GALT1, PLCL2, EGFL6, TRIM2, CHST12, NLRP11, ALPK2, CARMIL1, SLC24A3, TIAM1, TOGARAM2, PCSK5,
TLL1, YWHAG, AXDND1, MET, OPCML, TG, KPNB1, LOC100506023, IL12A, NCKAP5, GPR75-ASB3, POPDC3, SAMD12, VTI1A, POU2F3, FHIT, DDX39B, TNFSF13, HSDL1, IMMP2L, ETV6, CDH18, PCDH7, DYSF, DIPK1A,
ELMO1, ERBB4, PHACTR2, HS6ST3, TRIM10, HDAC9, SDCBP2, NXN, TBC1D4, CLDN14, RNF213, PARD3B, TNKS, SMAD3, EFNA5, APBB1IP, MCTP2, CNDP2, GRM7, DGKQ, MPDU1, DPPA2, PKIA, HEMK1, RBMS3,
MAML3, CCHCR1, CYFIP1, GATC, NKAIN2, ALDH1A2, EVA1A, HSD17B2, CD300A, ZNF423, NSD1, CASK, COL27A1, SLIT3, NPHS2, DENND1A, ERG, TGFBR3, LRRC4C, PSORS1C2, ANKRD26P3, GRIK1, NRG1, GALNT17, CTNND2,
STX8, E2F5, MAGEB10, TNP2, RBFOX1, TRAPPC9, ST6GALNAC3, LOC388210, CACNA2D1, CPVL, MUC22, PTCHD1-AS, CPE, KSR2, ARHGEF12, CADM2, MUC21, SYN3, ZBTB20, CRACD, CPNE4, AACS, RIN2, BABAM2, ARHGEF3,
TRIM26, ASB3, APOM, DNAAF4, A2ML1, PLXNA2, CNTN6, ROBO2, OSBP2, IL6, NCF4, EPHA6, SFSWAP, LOC158435, RPS6KA1, ARHGAP17, PPP3CA, ZFP69, IL7, RAB3B, HNRNPLL, RRP1B, ALK, ARMC9, GFI1,
AGBL1, KDM4C, TSPAN16, IRAK2, GRIK4, GIMAP1-GIMAP5, DSCAML1, NOL10, TENM4, CENPM, AGPAT1, CHODL, RSPO2, NPAS3, C1QB, SUSD3, DOCK2, SORBS2, CADPS2, FBXO32, USP8, HPGDS, DNM3, LRRK1, UNC5B,
PTGER3, CTNNA2, ICAM3, PDZD2, CDH11, TTYH2, IL12RB2, COL25A1, HAPLN1, PAK5, TAFA1, MXD1, HDGFL3, DIAPH1, CYB5B, LOC440600, ACOXL, KLRB1, DSCAM, STK39, IGHMBP2, BBS9, PIGR

Link: http://jjwanglab.org/gwasdb/gwasdb2/gwasdb2/go_trait/HP:0000095
